# negative regulation of mesoderm development

Organism: Macaca mulatta
Source: Gene Ontology annotations
Aspect: biological process
Evidence codes: IEA electronic annotation

Any process that stops, prevents or reduces the frequency, rate or extent of mesoderm development.

Genes annotated directly (1):
- CER1 (cerberus 1, DAN family BMP antagonist): involved in, IEA

Identifier: GO:2000381
Parent terms: is a negative regulation of developmental process; is a regulation of mesoderm development
Regulates: negatively regulates mesoderm development
